Organism: Xenopus laevis
Source: Gene Ontology annotations
Aspect: biological process
Evidence codes: IEA electronic annotation; ISS sequence or structural similarity

Genes annotated directly: acts upstream of or within, ISS (8):
alkbh5.L, fto.L, fxr1.L, fxr1.S, mettl14.L, mettl16.L, rbm24.L, rbm24.S

Genes annotated directly: acts upstream of or within, IEA (7):
- tut7.L (terminal uridylyl transferase 7 L homeolog)
- ythdf1.L (YTH N6-methyladenosine RNA binding protein F1 L homeolog)
- ythdf1.S (YTH N6-methyladenosine RNA binding protein F1 S homeolog)
- ythdf2.L (YTH N6-methyladenosine RNA binding protein F2 L homeolog)
- ythdf2.S (YTH N6-methyladenosine RNA binding protein F2 S homeolog)
- ythdf3.L (YTH N6-methyladenosine RNA binding protein F3 L homeolog)
- ythdf3.S (YTH N6-methyladenosine RNA binding protein F3 S homeolog)

Further genes annotated to more specific terms (25):
dcp1b.L, dcp1b.S, pan3.S, zfp36l2l.S, patl2.L, dis3l2.L, pan3.L, zfp36l2.L, cnot7.S, dcp2.S, dcps.L, zfp36.L, XB5726464.S, rc3h1.L, zfp36l2.S, dcp1a.S, ago2.L, zfp36l1.S, dis3l2.S, dcp1a.L, patl1.L, zfp36l2.2.L, ago2.S, zfp36l1.L, dcp2.L

GO term: mRNA destabilization
Any process that decreases the stability of an mRNA molecule, making it more vulnerable to degradative processes. Messenger RNA is the intermediate molecule between DNA and protein. It includes UTR and coding sequences. It does not contain introns.
Identifier: GO:0061157
Parent terms: is a negative regulation of gene expression; is a regulation of mRNA stability; is a RNA destabilization; is a positive regulation of mRNA catabolic process
Child terms with annotated genes: nuclear-transcribed mRNA catabolic process, deadenylation-dependent decay (14); miRNA-mediated gene silencing by mRNA destabilization (3); 3'-UTR-mediated mRNA destabilization (11); polyuridylation-dependent mRNA catabolic process (2)
